GO term: regulation of vascular permeability
Species: Danio rerio
Database: Gene Ontology annotations
Description: Any process that modulates the extent to which blood vessels can be pervaded by fluid.
Identifier: GO:0043114
Parent terms: is a vascular process in circulatory system; is a regulation of biological quality; part of blood circulation
Child terms with annotated genes: negative regulation of vascular permeability (1); positive regulation of vascular permeability (2); regulation of blood-brain barrier permeability (4)
Aspect: biological process
Evidence codes: IBA biological aspect of ancestor; IGI genetic interaction; IMP mutant phenotype

Genes annotated directly (7):
- foxc1a (forkhead box C1a): acts upstream of or within, IGI with ZFIN:ZDB-MRPHLNO-061111-2, ZFIN:ZDB-MRPHLNO-061111-3 PMID:21282189; IGI with ZFIN:ZDB-MRPHLNO-061111-2, ZFIN:ZDB-MRPHLNO-061111-3, ZFIN:ZDB-MRPHLNO-130110-5 PMID:21282189; IGI with ZFIN:ZDB-MRPHLNO-061111-2, ZFIN:ZDB-MRPHLNO-061111-3, ZFIN:ZDB-MRPHLNO-130110-6 PMID:21282189
- foxc1b (forkhead box C1b): acts upstream of or within, IGI with ZFIN:ZDB-MRPHLNO-061111-2, ZFIN:ZDB-MRPHLNO-061111-3 PMID:21282189; IGI with ZFIN:ZDB-MRPHLNO-061111-2, ZFIN:ZDB-MRPHLNO-061111-3, ZFIN:ZDB-MRPHLNO-130110-5 PMID:21282189; IGI with ZFIN:ZDB-MRPHLNO-061111-2, ZFIN:ZDB-MRPHLNO-061111-3, ZFIN:ZDB-MRPHLNO-130110-6 PMID:21282189
- itga4 (integrin subunit alpha 4): acts upstream of or within, IMP PMID:31582646
- plvapb (plasmalemma vesicle associated protein b): acts upstream of or within, IMP PMID:31740533 | involved in, IBA
- src (SRC proto-oncogene, non-receptor tyrosine kinase): acts upstream of or within, IMP PMID:22674805
- pitx2 (paired-like homeodomain 2): acts upstream of or within, IGI with ZFIN:ZDB-MRPHLNO-061111-2, ZFIN:ZDB-MRPHLNO-061111-3, ZFIN:ZDB-MRPHLNO-130110-5 PMID:21282189; IGI with ZFIN:ZDB-MRPHLNO-130110-5, ZFIN:ZDB-MRPHLNO-130110-6 PMID:21282189
- adgrl2a (adhesion G protein-coupled receptor L2a): acts upstream of or within, IMP PMID:34581723

Further genes annotated to more specific terms (5):
arhgef7b mfsd2aa plcb3 tjp2a tjp3
